Organism: Mus musculus
Source: Gene Ontology annotations
Aspect: molecular function
Evidence codes: IBA biological aspect of ancestor; IDA direct assay; IEA electronic annotation; ISO sequence orthology; ISS sequence or structural similarity

Genes annotated directly (10):
- Mbl1 (mannose-binding lectin (protein A) 1): enables, ISS; ISO
- Sell (selectin, lymphocyte): enables, ISS; IBA; IEA; ISO
- Sele (selectin, endothelial cell): enables, IBA; IEA; ISO
- Loxl2 (lysyl oxidase-like 2): enables, ISS; IEA; ISO
- Itlnb (intelectin b): enables, IBA; ISO
- Selp (selectin, platelet): enables, ISS; IBA; IEA; ISO
- Colec11 (collectin sub-family member 11): enables, ISS; ISO
- Chid1 (chitinase domain containing 1): enables, IBA; IEA; ISO
- Itln1 (intelectin 1 (galactofuranose binding)): enables, IDA PMID:26148048; IBA; ISO
- Reg3g (regenerating islet-derived 3 gamma): enables, IDA PMID:16931762; ISO

Genes annotated directly: enables, ISO (4):
- Lgals3 (lectin, galactose binding, soluble 3)
- Reg3b (regenerating islet-derived 3 beta)
- Lgals9 (lectin, galactose binding, soluble 9)
- Reg3d (regenerating islet-derived 3 delta)

Further genes annotated to more specific terms (2):
- Lgals12 (lectin, galactose binding, soluble 12)
- Lgals1 (lectin, galactose binding, soluble 1)

GO term: oligosaccharide binding
Binding to an oligosaccharide, a molecule with between two and (about) 20 monosaccharide residues connected by glycosidic linkages.
Identifier: GO:0070492
Parent terms: is a carbohydrate binding
Child terms with annotated genes: disaccharide binding (4)
